# GOBP_REGULATION_OF_INSULIN_RECEPTOR_SIGNALING_PATHWAY

Organism: Homo sapiens
Source: MSigDB 2026.2.Hs, GO biological process

regulation of insulin receptor signaling pathway

Members (67):
ADIPOR1 AHSG BLVRB C1QTNF12 CTSD CUL7 ENPP1 ERFE FBXW8 FFAR3 FUT7 GKAP1 GRB10 GRB14 GSK3A IGF2 IL1B INPP5K INS IRS1 KANK1 LEP MAPKAP1 MIR103A1 MIR107
MIR1271 MIR15B MIR195 MSTN MTOR MZB1 NCK1 NR1H4 NUCKS1 OGT OSBPL8 PAK1 PID1 PIP4K2A PIP4K2B PIP4K2C PRKAA1 PRKCB PRKCD PRKCQ PRKCZ PTPN1 PTPN11 PTPN2 PTPRE
RARRES2 RBX1 RPS6KB1 SESN3 SIK2 SIRT1 SLC27A4 SNX5 SOCS1 SORBS1 SORL1 TNS2 TRIB3 TSC2 UCN2 VWA2 ZBTB7B

Exact source: GO:0046626
